RAF1 (Raf-1 proto-oncogene, serine/threonine kinase)
Homo sapiens, KEA3, ARCHS4.coexp library

Content: genes co-expressed with the kinase across public RNA-seq samples

Co-expressed genes (300):
LILRB2, CSF2RB, LIMD2, PHOSPHO1, MOB3A, CYTH1, NCF1, EFHD2, SP1, MSRB1, GNAI2, ZNF467, ITGB2, P2RY13, TMEM154, S100A9, KLF2, STK10, B3GNT8, ZNF646, SIGLEC14, ZBTB7B, NLRC4, WAS, TXNIP,
ARHGAP27, FFAR2, PTAFR, DOCK8, PIK3CD, SIGLEC5, DENND3, ABTB1, MAPK14, USP19, OGFR, IL17RA, RAB35, PLEKHO2, CTSS, KDM5C, HLA-B, LRRK2, TRIM25, MYO9B, PLXNC1, RIN3, PREX1, ANKRD13D, ADAR,
ANAPC2, TYK2, CSK, RAB24, ADGRE3, SEC14L1, RNF166, WIPF1, HK3, AP5B1, PSD4, PBX2, FAM78A, ELL, SMCR8, DGCR2, FPR1, PHC2, PTPN6, RPS6KA1, RASGRP4, LILRA2, FGR, FAM157A, PKN1,
CSF3R, RNF149, GMIP, VNN2, YPEL3, FGD3, ZDHHC18, FMNL1, ARHGAP9, CXCR1, LRCH4, FCN1, SLC12A9, RASGRP2, NATD1, SMAP2, ITGAX, PLBD1, ISY1-RAB43, PACS1, STAT6, MAP3K3, LIMK2, GRK6, LCP1,
DOK3, SIRPB1, GLT1D1, ZYX, RNF10, PLPPR2, HCK, GPSM3, SMG5, SEMA4D, NCF4, NCF1B, CLEC7A, DPEP2, ARHGAP30, CHST15, IFITM2, LRRC25, TLR1, LDB1, FRAT2, DHX34, C5AR1, NCF2, FCGR3B,
XPO6, PLCB2, NUP210, CR1, HCLS1, NOD2, SPI1, DNM2, AKNA, SIRPB2, PPP1R9B, NDOR1, TLE3, MEFV, SH3BP5L, UBN1, ARAP3, TRANK1, MEGF9, BTN3A1, MBOAT7, SLC6A6, SELL, CSF2RBP1, MED25,
MKNK2, THEMIS2, MAU2, OSCAR, ZNF710, SLC25A39, PILRA, RBM38, SLC44A2, RASSF2, TEPSIN, PPM1F, LPAR2, TNFRSF10C, RXRA, NLRP12, NADK, ZNF865, ACSL1, RARA, LILRA6, LFNG, ATG16L2, MGAM, PROK2,
NUMB, SSH2, ADAM8, TECPR2, GCA, LSP1, LILRA1, CYTH4, APOBR, FBRS, FOXO4, JAML, CEACAM3, FUT7, MARK2, DCAF15, ARHGAP4, COTL1, ADGRG3, ALOX5, WDTC1, NCF1C, EVI2B, STAT5B, SECTM1,
CNN2, CYP4F3, RELT, GNB2, STK40, ARHGEF1, MMP25, KLF13, TLR8, TNFRSF1A, CXCR2, FAM193B, MNDA, SUN2, PARVG, CD300LB, ALPL, RGS14, ARHGEF18, MAML1, FAM53B, CPSF7, LRP10, LILRA5, SLC45A4,
CLEC4E, PSTPIP1, RIPOR2, ARHGAP25, CFP, SMCHD1, EHBP1L1, NAMPT, NBEAL2, ELF4, PXN, ARAP1, TLR6, NFAM1, TCIRG1, FPR2, VASP, TFE3, IGF2R, ADGRE5, SIPA1, HLA-E, HLA-C, ARHGAP45, MXD1,
AQP9, PRKD2, TFEB, SLC25A37, ARHGEF2, PRKACA, NIBAN1, SHKBP1, LYN, IMPDH1, PRKCD, CPPED1, CORO1A, SH3BP2, LILRB3, PPP1R18, UNC13D, IL4R, SH3BP1, TLR4, APOBEC3A, IL6R, SORL1, ABCA7, FLOT2,
HCG27, UPF1, CSNK1G2, MTMR3, TMEM164, CTDSP1, S1PR4, TNFRSF1B, R3HDM4, CCR3, DENND5A, MYO1F, GRK2, INKA2, SAP25, FRAT1, HLA-A, RAB43, MCL1, ARRB2, SBNO2, LITAF, DYSF, ICAM3, CCDC88B
